Set: sarcomere
Species: Homo sapiens
Database: Harmonizome dataset GO Cellular Component Annotations 2015
Description: The repeating unit of a myofibril in a muscle cell, composed of an array of overlapping thick and thin filaments between two adjacent Z discs. (Gene Ontology, GO_0030017)
Link: http://amigo.geneontology.org/amigo/term/GO:0030017
Set type: cellular component

Genes (34):
TPM1, ACTC1, MYH7, MYL1, MYH6, ARHGEF25, MYO18B, ANKRD1, MYH4, MYH3, LRRC10, ABCC9, MYH8, MYBPC3, LMAN1, HABP4, CAPZB, ACTA1, TNNI3, TIMP4, SYNE1, TRPC1, MYL2, TNNT2, PSMA6,
ABRA, MYL3, MMP2, ANKRD2, ARF1, MYLK2, MYH2, ILK, MYOZ2
